GOLGA8O (Homo sapiens): relations recorded in curated interaction databases

GOLGA8O interacts with PHLPP1 (BioGRID) [PMID 33397691]; RHOB (BioGRID) [PMID 31871319]; RHOF (BioGRID) [PMID 31871319]; RHOH (BioGRID) [PMID 31871319].